Organism: Homo sapiens
Source: ChEA3 tissue library, lymphatic
Content: genes co-expressed with the factor in samples of this tissue

Co-expressed genes (300):
EMSY, RFX3, ZNF407, ALG11, KDM4C, RTTN, CEP350, VPS13B, HECTD4, TUT4, BRD10, SCAPER, PHC3, MBD5, ALMS1, TBCK, SP4, NPAT, SHPRH, HEATR5B, KMT2C, ATF7IP, FAM228B, XRN1, MYCBP2,
ARID1A, NIPBL, TMEM182, ASH1L, TMEM131L, UBR1, MED13, ARID2, ATAD2B, USF3, VCPIP1, FLACC1, KANSL1, ZNF586, SMAD2, ADAMTSL3, NCOR1, BPTF, HUWE1, RP11-767N6.2, ZNF292, MED23, ZNF136, KDM5A, CHD6,
PHF3, RPAP2, INO80D, DENND4A, TRRAP, PCM1, VWA8, DYM, AKAP9, MFSD6, ANKRD44, SYNRG, SPG11, ATP9B, TTC34, USP34, PARP11, AC008072.1, ZNF654, RICTOR, RFX7, DDX6, PIK3C3, USP37, RAD54L2,
SMG1, ZNF234, WDPCP, EP300, UTY, KMT2A, MSH3, LRRTM4, PGM5P2, RNPC3, FRYL, LNPEP, TRDMT1, PRRC2C, ASTN2, POU5F2, KMT2E, NRDE2, ZNF141, ZBTB11, JMJD1C, NFX1, REV3L, LRRC37A4P, ZNF66,
TRMT2B, CHD2, ZNF226, HELB, SIK3, SLF2, CHD8, RP11-157K17.5, SPICE1, PRR14L, ZNF493, DIDO1, CHD9, DOCK11, BIRC6, RFFL, DMTF1, TBC1D5, CNOT1, PHIP, MAB21L3, SRCAP, ZNF852, LINC02898, TBC1D32,
SCAF11, SETX, GVINP1, KIAA1328, MIPOL1, RABGAP1L, KATNAL2, KAT7, ANKRD17, NEMP2, FNDC9, HTN3, RP11-307A17.2, BLTP1, UBR4, TNRC6B, GADL1, CPLANE1, FRK, ZBED6, TRPM7, ZSCAN25, TLE4, MED17, AC159540.14,
MON2, N4BP2, CNTRL, ATP5MC2P3, CENPC, SUPT20H, HACE1, ZNF460, NSD1, TBC1D8B, KCNV1, MAML2, SZT2, CEP135, ZNF430, SETD2, ANKRD36, ZNF490, ITSN2, SBNO1, ZNF776, OLA1P3, TCEANC, ZNF780B, RBM41,
AC092881.1, RESF1, AFF3, JARID2, MDN1, NIPAL3, ZNF346, DOCK8, DPY19L2P2, MGA, TAMM41, CCDC7, ACOT11, ZSCAN30, FAM13B, CYSLTR1, SIN3A, CREBBP, ARID1B, SON, NCOA3, DOP1A, MAML1, MYSM1, DCLRE1C,
NOPCHAP1, BRWD3, ICA1L, ZNF621, BLOC1S6, CBFA2T2, TASOR, EBLN2, CRLF3, CEP43, RP11-201O14.1, UBR2, TRAPPC10, ZNF451, HIF1AN, CCDC125, INTS4, NCBP1, ZNF782, KIAA2012, MED12, BBS9, SNAPC3, MAP3K9, PDS5B,
RREB1, FAM117B, ZNF45, RP11-391L3.5, BCLAF1, WDFY2, AC124914.3, FBXO38, BRWD1, RLF, TMEM14EP, RP4-814D15.1, CARF, CYB5R4, ZNF257, DDX18P1, ZNF549, SP100, IKZF1, GON4L, SLC16A7, PAPOLG, VPS13C, CCDC141, NCOA2,
ANKRD12, MTRFR, CDK12, MDM4, RBM33, STAG1, ATM, ZNF37BP, ZNF235, RNF169, RP11-397P13.6, ZNF814, TET2, RBM15, KLF12, ZNF484, ZNF26, STK33, DOCK2, SLC37A1, ATP7A, HELZ, R3HDM1, ZNF142, LDHAL6CP,
TUT7, TAS2R30, ZNF708, SMG1P3, SENP1, PHF8, PAXIP1, RP11-536C10.3, DMXL1, UBR5, ORC4, RIPOR2, FAM241A, VTI1A, CSNK1G3, ZNF250, POU2F1, PATE4, INTU, BICRAL, ZNF233, PTPRC, RSBN1, AC069063.2, SIMC1

Transcription factor: ZNF236 (zinc finger protein 236)
